abolished protein localization to nucleus, with protein mislocalized to cytoplasm, during vegetative growth
Schizosaccharomyces pombe, PomBase single-locus phenotype annotations

A cell phenotype observed in the vegetative growth phase of the life cycle in which the localization of a protein to the nucleus is abolished, and the protein is present in the cytoplasm instead.

Identifier: FYPO:0002779
Synonyms: abolished protein localisation to nucleus, with protein mislocalised to cytoplasm, during vegetative growth; abolished protein localization in nucleus, with protein mislocalized to cytoplasm, during vegetative growth; protein localization to nucleus abolished, with protein mislocalized to cytoplasm, during vegetative growth
Parent terms: is a protein mislocalized to cytoplasm during vegetative growth; is a abolished protein localization to nucleus during vegetative growth

Genes whose perturbation gives this phenotype (16):
- cbf11 (DNA-binding transcription factor, CBF1/Su(H)/LAG-1 family Cbf11): cbf11(D1-172) (partial_amino_acid_deletion, Overexpression, microscopy) PMID:23555033
- cbf12 (DNA-binding transcription factor, CBF1/Su(H)/LAG-1 family Cbf12): cbf12(D1-465) (partial_amino_acid_deletion, Overexpression, microscopy) PMID:23555033
- dsk1 (SR protein-specific kinase Dsk1): dsk1delta (deletion, microscopy) PMID:17362205
- hsk1 (Dbf4(Dfp1)-dependent protein kinase Hsk1): hsk1-1312 (amino_acid_mutation, Not assayed or wild type, microscopy) PMID:11027263
- hub1 (ubiquitin-like protein modifier Hub1): hub1-4 (nucleotide_mutation, Not assayed or wild type, microscopy) PMID:15620657; hub1delta (deletion, microscopy) PMID:15620657
- hus5 (small ubiquitin-like modifier-conjugating enzyme Hus5): hus5.17 (nucleotide_mutation, Not assayed or wild type, microscopy) PMID:12597774
- lsk1 (P-TEFb-associated cyclin-dependent protein kinase Lsk1): lsk1delta (deletion, microscopy) PMID:17502918; lsk1-K306R (amino_acid_mutation, Not assayed or wild type, microscopy) PMID:17502918
- mid1 (anillin-related medial ring protein Mid1): mid1-helix*-NLS* (amino_acid_mutation, Overexpression, microscopy) PMID:15572668
- moc3 (DNA-binding transcription factor Moc3): moc3-deltaZF (partial_amino_acid_deletion, Not assayed or wild type, microscopy) PMID:16273369
- nro1 (protein Nro1): nro1delta (deletion, microscopy) PMID:29083304
- pol1 (DNA-directed DNA polymerase alpha catalytic subunit POL1): pol1-delta-BlockI-II-III (partial_amino_acid_deletion, Overexpression, microscopy) PMID:8590799; pol1-delta-BlockII (partial_amino_acid_deletion, Overexpression, microscopy) PMID:8590799; pol1-delta-BlockII-III (partial_amino_acid_deletion, Overexpression, microscopy) PMID:8590799; 2 more
- rps23 (40S ribosomal protein uS12): rps23delta (deletion, microscopy) PMID:29083304
- rrp2 (DNA translocase/ SUMO-targeted ubiquitin ligase E3): rrp2deltaN360 (partial_amino_acid_deletion, Not assayed or wild type, microscopy) PMID:28552615
- smn1 (SMN complex subunit Smn1/Gem1): smn1-Y136C (amino_acid_mutation, Overexpression, cell growth assay) PMID:10749974; smn1deltaN (unknown, Overexpression, cell growth assay) PMID:10749974; smn1deltaC (unknown, Overexpression, cell growth assay) PMID:10749974; 1 more
- spd1 (ribonucleotide reductase (RNR) inhibitor): spd1delta (deletion, microscopy) PMID:24652833
- top2 (DNA topoisomerase II): top2delta(1-53)-delta-Xba (partial_amino_acid_deletion, Not assayed or wild type, microscopy) PMID:1332977; top2delta(1-74)-delta-Sph (partial_amino_acid_deletion, Not assayed or wild type, microscopy) PMID:1332977; top2delta(1-53)-delta-Sph (partial_amino_acid_deletion, Not assayed or wild type, microscopy) PMID:1332977; 3 more
